transcription regulator complex
Canis lupus familiaris, Gene Ontology annotations

A protein complex that is capable of associating with DNA by direct binding, or via other DNA-binding proteins or complexes, and regulating transcription.

Identifier: GO:0005667
Parent terms: is a protein-containing complex
Child terms with annotated genes: RNA polymerase I transcription regulator complex (5); NuRD complex (13); transcription repressor complex (60); snRNA-activating protein complex (6); RNA polymerase II transcription regulator complex (219); RNA polymerase III transcription regulator complex (10); CHOP-ATF3 complex (2)
Aspect: cellular component
Evidence codes: IBA biological aspect of ancestor; IEA electronic annotation; ISS sequence or structural similarity

Genes annotated directly (3):
- CTNNB1 (catenin beta 1): part of, IEA; ISS
- RARA (retinoic acid receptor alpha): part of, IEA; IBA
- EPAS1 (endothelial PAS domain protein 1): part of, IEA; IBA

Genes annotated directly: part of, IEA (157):
A0A8I3MCV7, A0A8I3MU03, A0A8I3MZV1, A0A8I3NCT1, AATF, AJUBA, ALX1, ALX4, ANKRD1, ARNT, ARNT2, ASCC1, ASCL4, ASCL5, ATF1, ATF4, ATF5, ATF7IP, BARX2, BMAL1, BMAL2, BSX, CDK2, CLOCK, CREB1,
CREM, DMBX1, E2F1, E2F2, E2F3, E2F4, E2F5, E2F6, E2F7, E2F8, ESR1, FIGLA, FOS, FOXE3, FOXH1, FOXP2, FOXP3, FOXP4, GATA1, GATA2, GATA6, GCM1, GFI1B, GSC, HAND2,
HCLS1, HDAC1, HELT, HES6, HNF1A, HNF1B, HOXA10, HOXA9, HOXB13, HOXD12, LBX1, LDB1, LEF1, LHX1, LHX3, LIMD1, LOC119870876, MAFB, MED17, MED23, MED7, MEF2A, MEF2B, MEIS1, MLXIPL,
MSX1, MTA2, MYOD1, NAA15, NCOA1, NFATC3, NFYB, NFYC, NPAS2, NR2E3, NR6A1, ONECUT3, PARP1, PBX1, PBX2, PBX3, PBXIP1, PDLIM1, POU2F3, POU3F1, POU3F2, POU4F2, PTF1A, PUS1, RARB,
RARG, RB1, RBM14, RBPJ, RBPJL, RCOR2, RELA, SATB2, SIN3A, SIX1, SIX5, SMAD1, SMAD2, SMAD3, SMAD4, SMAD5, SMAD6, SMAD7, SMAD9, SNAI3, SOX14, SOX15, SOX17, SOX18, SOX4,
SOX8, SPI1, STAT3, TAF4, TAF4B, TAF7, TBX2, TBX5, TCF21, TCF3, TEAD1, TFAP2D, TFDP1, TFDP2, TFEB, TLE5, TP63, USF1, WTIP, WWTR1, XRCC6, YAP1, ZFHX3, ZFP1, ZFP28,
ZFPM1, ZNF19, ZNF362, ZNF383, ZNF410, ZNF648, ZSCAN4

Genes annotated directly: part of, IBA (4):
HIF1A, LDB2, LOC610407, SUB1

Genes annotated directly: part of, IBA; IEA (49):
- A0A8I3PUR9
- ANHX (anomalous homeobox)
- ATF7IP2 (activating transcription factor 7 interacting protein 2)
- CREBBP (CREB binding protein)
- DACH1 (dachshund family transcription factor 1)
- EP300 (E1A binding protein p300)
- GPS2 (G protein pathway suppressor 2)
- JUN (Jun proto-oncogene, AP-1 transcription factor subunit)
- JUNB (JunB proto-oncogene, AP-1 transcription factor subunit)
- JUND (JunD proto-oncogene, AP-1 transcription factor subunit)
- MED25 (mediator complex subunit 25)
- MIDEAS (mitotic deacetylase associated SANT domain protein)
- NCOA6 (nuclear receptor coactivator 6)
- NFAT5 (nuclear factor of activated T cells 5)
- NFATC1 (nuclear factor of activated T cells 1)
- NFATC2 (nuclear factor of activated T cells 2)
- NFATC4 (nuclear factor of activated T cells 4)
- NPAS4 (neuronal PAS domain protein 4)
- NR4A1 (nuclear receptor subfamily 4 group A member 1)
- NR4A2 (nuclear receptor subfamily 4 group A member 2)
- NR4A3 (nuclear receptor subfamily 4 group A member 3)
- PROP1 (PROP paired-like homeobox 1)
- PTOV1 (PTOV1 extended AT-hook containing adaptor protein)
- RBL1 (RB transcriptional corepressor like 1)
- RBL2 (RB transcriptional corepressor like 2)
- RCOR1 (REST corepressor 1)
- RCOR3 (REST corepressor 3)
- SIX2 (SIX homeobox 2)
- SIX3 (SIX homeobox 3)
- SIX4 (SIX homeobox 4)
- SIX6 (SIX homeobox 6)
- SKI (SKI proto-oncogene)
- SKIL (SKI like proto-oncogene)
- SKOR1 (SKI family transcriptional corepressor 1)
- SKOR2 (SKI family transcriptional corepressor 2)
- TCF12 (transcription factor 12)
- TCF4 (transcription factor 4)
- TEAD2 (TEA domain transcription factor 2)
- TEAD3 (TEA domain transcription factor 3)
- TEAD4 (TEA domain transcription factor 4)
- TLE1 (TLE family member 1, transcriptional corepressor)
- TLE2 (TLE family member 2, transcriptional corepressor)
- TLE3 (TLE family member 3, transcriptional corepressor)
- TLE4 (TLE family member 4, transcriptional corepressor)
- TLE7 (TLE family member 7)
- TRERF1 (transcriptional regulating factor 1)
- YY1 (YY1 transcription factor)
- ZFP42 (ZFP42 zinc finger protein)
- ZNF541 (zinc finger protein 541)

Further genes annotated to more specific terms (226):
A0A8I3N4M9, A0A8I3N9U0, A0A8I3NBW8, A0A8I3NL68, A0A8I3PF49, A0A8I3PK34, A0A8I3PNV4, A0A8I3PS08, A0A8I3PV02, A0A8I3Q0G1, A0A8I3RRI1, A0A8I3RZF2, A0A8I3S4R9, A0A8I3S594, A0A8I3S9Z7, ADNP, ANKHD1, ANKRD17, ARID4A, ASCL1, ASCL2, ATF2, ATF3, ATF6, BACH1,
BACH2, BATF, BATF2, BATF3, BCL9, BCL9L, BDP1, BRF1, BRF2, C1D, CBFB, CBX5, CCND1, CCNH, CDK2AP1, CDK7, CDX2, CEBPB, CEBPE, CEBPG, CHD3, CHD4, CHD5, CORO2A, CREB3,
CRY2, DDIT3, DDX20, DEPDC1, DR1, DRAP1, ERCC3, ETV3, FOSL1, FOXO3, GATA4, GATAD2A, GATAD2B, GEMIN5, GFI1, GLI3, GMNN, GTF2A1, GTF2A1L, GTF2A2, GTF2B, GTF2E1, GTF2E2, GTF2F1, GTF2F2,
GTF2H1, GTF2H3, GTF2H4, GTF2H5, GTF3C1, GTF3C2, GTF3C3, GTF3C4, GTF3C5, GTF3C6, H1-0, HAND1, HDAC2, HDAC3, HEY2, HIPK2, HLF, HLTF, HMGB1, HOXB9, ING2, INSM2, JAZF1, KAT2A, KDM1A,
LIN37, LIN52, LIN54, LIN9, LOC100682666, LOC478089, LOC481709, LOC607038, MAFF, MAFG, MAML1, MAX, MBD3, MDM4, MED1, MED10, MED11, MED14, MED15, MED16, MED18, MED20, MED21, MED22, MED26,
MED28, MED29, MED30, MED31, MED4, MED6, MED8, MED9, MEN1, MNAT1, MNT, MTA1, MXD3, MXI1, MYC, MYCN, MYF5, MYF6, MYOG, NCOR1, NCOR2, NFE2, NFE2L2, NFE2L3, NFYA,
NOTCH1, NR0B2, NR1H2, NR1H3, NR1H4, NR5A1, NR5A2, PASD1, PHF12, POU1F1, POU2AF1, POU2F2, POU3F3, POU3F4, POU4F1, POU4F3, POU5F1, POU6F1, POU6F2, PPARA, PPARD, PPARG, PRDM10, PSPC1, PYGO1,
PYGO2, RBBP4, RBBP8, RELB, REST, RFX5, RFXANK, RUNX1, RXRB, SDR16C5, SNAPC1, SNAPC2, SNAPC4, SNAPC5, SP1, SP3, SPEN, STAT2, STAT4, STAT5A, STAT6, SUPT3H, TAF1, TAF10, TAF11,
TAF12, TAF1A, TAF1B, TAF2, TAF3, TAF5, TAF6, TAF6L, TAF7L, TAF8, TAF9, TAF9B, TBL1XR1, TBP, TBX15, TCF15, TCF7, TCF7L1, TCF7L2, TFAP4, THRA, THRB, TRIM28, VDR, XBP1,
ZBTB16
